Organism: Gallus gallus
Source: Gene Ontology annotations
Aspect: biological process
Evidence codes: IBA biological aspect of ancestor; IEA electronic annotation

Genes annotated directly (4):
- DLG2 (discs large MAGUK scaffold protein 2): involved in, IBA
- DLG1 (discs large MAGUK scaffold protein 1): involved in, IBA
- RELN (reelin): involved in, IEA
- DLG3 (discs large MAGUK scaffold protein 3): involved in, IBA

Further genes annotated to more specific terms (27):
- C1QL3 (complement C1q like 3)
- LRRC7 (leucine rich repeat containing 7)
- LGI1 (leucine rich glioma inactivated 1)
- GRIP1 (glutamate receptor interacting protein 1)
- A0A8V1ABB1
- C1QL2 (complement component 1, q subcomponent-like 2)
- EXOC4 (exocyst complex component 4)
- STX3 (syntaxin 3)
- LHFPL4 (LHFPL tetraspan subfamily member 4)
- NSG1 (neuronal vesicle trafficking associated 1)
- RAB11A (RAB11A, member RAS oncogene family)
- GRIP2 (glutamate receptor interacting protein 2)
- MKLN1 (muskelin 1)
- ANKS1B (ankyrin repeat and sterile alpha motif domain containing 1B)
- CACNG3 (calcium voltage-gated channel auxiliary subunit gamma 3)
- CACNG2 (calcium voltage-gated channel auxiliary subunit gamma 2)
- ERBB4 (erb-b2 receptor tyrosine kinase 4)
- ERBB2 (erb-b2 receptor tyrosine kinase 2)
- RAPSN
- CACNG4 (calcium voltage-gated channel auxiliary subunit gamma 4)
- RAB8A (RAB8A, member RAS oncogene family)
- VPS35 (VPS35 retromer complex component)
- NETO1 (neuropilin and tolloid like 1)
- KIF5B (kinesin family member 5B)
- VWC2 (von Willebrand factor C domain containing 2)
- SCRIB (scribble planar cell polarity protein)
- NETO2 (neuropilin and tolloid like 2)

GO term: receptor localization to synapse
Any process in which a receptor is transported to, and/or maintained at the synapse, the junction between a nerve fiber of one neuron and another neuron or muscle fiber or glial cell.
Identifier: GO:0097120
Synonyms: receptor localisation to synapse
Parent terms: is a localization
Child terms with annotated genes: neurotransmitter receptor transport postsynaptic membrane to endosome (1); neurotransmitter receptor transport to postsynaptic membrane (11); postsynaptic neurotransmitter receptor diffusion trapping (3); anterograde dendritic transport of neurotransmitter receptor complex (1); neurotransmitter receptor localization to postsynaptic specialization membrane (14); anterograde axonal transport of neurotransmitter receptor complex (1); regulation of synaptic plasticity by receptor localization to synapse (1)
